Organism: Mus musculus
Source: Rat Genome Database disease ontology annotations
Evidence codes: IAGP association of genotype and phenotype; IMP mutant phenotype; ISO sequence orthology

Genes annotated directly (10):
- Acvr2b (activin receptor IIB): IAGP from MouseDO; ISO from CTD PMID:9916847
- Cfc1 (cryptic, EGF-CFC family member 1): IAGP from MouseDO; IMP PMID:10574770; ISO PMID:11062482; 1 more
- Cripto (cripto, EGF-CFC family member): ISO from CTD PMID:11062482
- Dnaaf1 (dynein, axonemal assembly factor 1): ISO from ClinVar PMID:16199547
- Dnah5 (dynein, axonemal, heavy chain 5): IAGP from MouseDO; ISO from ClinVar PMID:11788826
- Gdf1 (growth differentiation factor 1): ISO from CTD; ISO from ClinVar PMID:17924340
- Lefty2 (left-right determination factor 2): ISO from CTD PMID:10053005
- Lurap1l (leucine rich adaptor protein 1-like): ISO from ClinVar PMID:32641753
- Mmp21 (matrix metallopeptidase 21): IAGP from MouseDO; ISO from ClinVar PMID:24033266; ISO from CTD PMID:26437028
- Nodal (nodal growth differentiation factor): ISO from ClinVar PMID:19064609

Genes annotated directly: IAGP from MouseDO (25):
Anks6, Ap1b1, Bicc1, Cc2d2a, Ccdc39, Cep290, Ciroz, Cplane2, Daw1, Dema1, Dnaaf3, Dnah11, Dnai1, Drc1, Foxh1, Ift74, Megf8, Odad2, Pcsk5, Psme4, Rfx3, Slit2, Tbc1d32, Tmem67, Zic3

Further genes annotated to more specific terms (20):
- Cfap45 (cilia and flagella associated protein 45)
- Cfap52 (cilia and flagella associated protein 52)
- Cfap53 (cilia and flagella associated protein 53)
- Cfap61 (cilia and flagella associated protein 61)
- Cirop (ciliated left-right organizer metallopeptidase)
- Creld1 (cysteine-rich with EGF-like domains 1)
- Dand5 (DAN domain family member 5, BMP antagonist)
- Dnah2 (dynein, axonemal, heavy chain 2)
- Dnah7b (dynein, axonemal, heavy chain 7B)
- Flna (filamin, alpha)
- Mns1 (meiosis-specific nuclear structural protein 1)
- Nme7 (NME/NM23 family member 7)
- Nphp3 (nephronophthisis 3 (adolescent))
- Piezo2 (piezo-type mechanosensitive ion channel component 2)
- Pkd1l1 (polycystic kidney disease 1 like 1)
- Rab23 (RAB23, member RAS oncogene family)
- Rnf128 (ring finger protein 128)
- Smc6 (structural maintenance of chromosomes 6)
- Taok1 (TAO kinase 1)
- Usp11 (ubiquitin specific peptidase 11)

Disease: visceral heterotaxy
A physical disorder characterized by the abnormal distribution of the major visceral organs within the chest and abdomen.
Identifier: DOID:0050545
Synonyms: asplenia syndrome; asplenia syndromes; asplenia with cardiovascular anomalies; bilateral right-sidedness sequence; heterotaxia; heterotaxia syndrome
Parent terms: is a physical disorder; is a congenital heart disease; is a syndrome; is a splenic disease; is a Multiple Abnormalities
Child terms with annotated genes: visceral heterotaxy 1 (1); visceral heterotaxy 4 (2); right atrial isomerism (4); visceral heterotaxy 5 (18); Visceroatrial Heterotaxy, Autosomal Recessive (9); Partial Atrioventricular Septal Defect, with Heterotaxy Syndrome (1); Left-Right Axis Malformations (2); Laterality Defects, Autosomal Dominant (5)
